Leukemia, Prolymphocytic, B-Cell
Homo sapiens, DisGeNET, all sources

UMLS: C0475801
Class: Neoplastic Process

Score below 0.1, mostly text-mined (23):
- TP53 (tumor protein p53)
- CCND1 (cyclin D1)
- BCL2 (BCL2 apoptosis regulator)
- MYC (MYC proto-oncogene, bHLH transcription factor)
- IGHV3-69-1 (immunoglobulin heavy variable 3-69-1 (pseudogene))
- LOC102723407 (immunoglobulin heavy variable 4-38-2-like)
- LOC102724971 (putative V-set and immunoglobulin domain-containing-like protein IGHV4OR15-8)
- BRAF (B-Raf proto-oncogene, serine/threonine kinase)
- MS4A1 (membrane spanning 4-domains A1)
- CD38 (CD38 molecule)
- CTSG (cathepsin G)
- IGH (immunoglobulin heavy locus)
- ABCC1 (ATP binding cassette subfamily C member 1 (ABCC1 blood group))
- ABCB1 (ATP binding cassette subfamily B member 1)
- RB1 (RB transcriptional corepressor 1)
- ZAP70 (zeta chain of T cell receptor associated protein kinase 70)
- CLLS2 (Disrupted in B-cell neoplasia)
- TBC1D9 (TBC1 domain family member 9)
- IGHV3OR16-7 (immunoglobulin heavy variable 3/OR16-7 (pseudogene))
- IGHV3-23 (immunoglobulin heavy variable 3-23)
- KRT20 (keratin 20)
- MARCKSL1 (MARCKS like 1)
- WLS (Wnt ligand secretion mediator)
